Organism: Caenorhabditis elegans
Source: WormEnrichr library GO Molecular Function 2018
Set type: genes annotated to a Gene Ontology molecular function

Genes (15):
- cdk-11.1 (Cyclin-dependent kinase 11.1)
- pct-1 (Cyclin-dependent kinase 17)
- cdk-8 (Cyclin-dependent kinase 8)
- cdk-7 (Cyclin-dependent kinase 7)
- cdkl-1 (Cyclin-dependent kinase-like 1;cyclin-dependent kinase)
- cdk-9 (putative cyclin-dependent kinase 9)
- dyf-18 (Protein kinase domain-containing protein)
- cdk-2 (Cyclin-dependent kinase 2;cyclin-dependent kinase)
- cdk-1 (Cyclin-dependent kinase 1)
- cdk-14 (Protein kinase domain-containing protein)
- cdk-12 (Cyclin-dependent kinase 12)
- cdk-11.2 (Cyclin-dependent kinase 11.2)
- cdk-5 (Cyclin-dependent-like kinase 5)
- prpf-4 (Serine/threonine-protein kinase PRP4 homolog)
- cdk-4 (Cyclin-dependent kinase 4 homolog)

Gene list: cyclin-dependent protein kinase activity (GO:0097472)
